Organism: Homo sapiens
Source: DGIdb

Targets (80):
- FAU (FAU ubiquitin like and ribosomal protein S30 fusion): modulator; ChEMBL
- RPL10 (ribosomal protein L10): modulator; ChEMBL
- RPL10A (ribosomal protein L10a): modulator; ChEMBL
- RPL11 (ribosomal protein L11): modulator; ChEMBL
- RPL12 (ribosomal protein L12): modulator; ChEMBL
- RPL13 (ribosomal protein L13): modulator; ChEMBL
- RPL13A (ribosomal protein L13a): modulator; ChEMBL
- RPL14 (ribosomal protein L14): modulator; ChEMBL
- RPL15 (ribosomal protein L15): modulator; ChEMBL
- RPL17 (ribosomal protein L17): modulator; ChEMBL
- RPL18 (ribosomal protein L18): modulator; ChEMBL
- RPL18A (ribosomal protein L18a): modulator; ChEMBL
- RPL19 (ribosomal protein L19): modulator; ChEMBL
- RPL21 (ribosomal protein L21): modulator; ChEMBL
- RPL22 (ribosomal protein L22): modulator; ChEMBL
- RPL23 (ribosomal protein L23): modulator; ChEMBL
- RPL23A (ribosomal protein L23a): modulator; ChEMBL
- RPL24 (ribosomal protein L24): modulator; ChEMBL
- RPL26 (ribosomal protein L26): modulator; ChEMBL
- RPL27 (ribosomal protein L27): modulator; ChEMBL
- RPL27A (ribosomal protein L27a): modulator; ChEMBL
- RPL28 (ribosomal protein L28): modulator; ChEMBL
- RPL29 (ribosomal protein L29): modulator; ChEMBL
- RPL3 (ribosomal protein L3): modulator; ChEMBL
- RPL30 (ribosomal protein L30): modulator; ChEMBL
- RPL31 (ribosomal protein L31): modulator; ChEMBL
- RPL32 (ribosomal protein L32): modulator; ChEMBL
- RPL34 (ribosomal protein L34): modulator; ChEMBL
- RPL35 (ribosomal protein L35): modulator; ChEMBL
- RPL35A (ribosomal protein L35a): modulator; ChEMBL
- RPL36 (ribosomal protein L36): modulator; ChEMBL
- RPL36A (ribosomal protein L36a): modulator; ChEMBL
- RPL37 (ribosomal protein L37): modulator; ChEMBL
- RPL37A (ribosomal protein L37a): modulator; ChEMBL
- RPL38 (ribosomal protein L38): modulator; ChEMBL
- RPL39 (ribosomal protein L39): modulator; ChEMBL
- RPL4 (ribosomal protein L4): modulator; ChEMBL
- RPL41 (ribosomal protein L41): modulator; ChEMBL
- RPL5 (ribosomal protein L5): modulator; ChEMBL
- RPL6 (ribosomal protein L6): modulator; ChEMBL
- RPL7 (ribosomal protein L7): modulator; ChEMBL
- RPL7A (ribosomal protein L7a): modulator; ChEMBL
- RPL8 (ribosomal protein L8): modulator; ChEMBL
- RPL9 (ribosomal protein L9): modulator; ChEMBL
- RPL9P7 (ribosomal protein L9 pseudogene 7): modulator; ChEMBL
- RPL9P8 (ribosomal protein L9 pseudogene 8): modulator; ChEMBL
- RPLP0 (ribosomal protein lateral stalk subunit P0): modulator; ChEMBL
- RPLP1 (ribosomal protein lateral stalk subunit P1): modulator; ChEMBL
- RPS10 (ribosomal protein S10): modulator; ChEMBL
- RPS11 (ribosomal protein S11): modulator; ChEMBL
- RPS12 (ribosomal protein S12): modulator; ChEMBL
- RPS13 (ribosomal protein S13): modulator; ChEMBL
- RPS14 (ribosomal protein S14): modulator; ChEMBL
- RPS15 (ribosomal protein S15): modulator; ChEMBL
- RPS15A (ribosomal protein S15a): modulator; ChEMBL
- RPS16 (ribosomal protein S16): modulator; ChEMBL
- RPS17 (ribosomal protein S17): modulator; ChEMBL
- RPS18 (ribosomal protein S18): modulator; ChEMBL
- RPS19 (ribosomal protein S19): modulator; ChEMBL
- RPS2 (ribosomal protein S2): modulator; ChEMBL
- RPS20 (ribosomal protein S20): modulator; ChEMBL
- RPS21 (ribosomal protein S21): modulator; ChEMBL
- RPS23 (ribosomal protein S23): modulator; ChEMBL
- RPS24 (ribosomal protein S24): modulator; ChEMBL
- RPS25 (ribosomal protein S25): modulator; ChEMBL
- RPS26 (ribosomal protein S26): modulator; ChEMBL
- RPS27 (ribosomal protein S27): modulator; ChEMBL
- RPS27A (ribosomal protein S27a): modulator; ChEMBL
- RPS28 (ribosomal protein S28): modulator; ChEMBL
- RPS29 (ribosomal protein S29): modulator; ChEMBL
- RPS3 (ribosomal protein S3): modulator; ChEMBL
- RPS3A (ribosomal protein S3A): modulator; ChEMBL
- RPS4X (ribosomal protein S4 X-linked): modulator; ChEMBL
- RPS4Y1 (ribosomal protein S4 Y-linked 1): modulator; ChEMBL
- RPS5 (ribosomal protein S5): modulator; ChEMBL
- RPS6 (ribosomal protein S6): modulator; ChEMBL
- RPS7 (ribosomal protein S7): modulator; ChEMBL
- RPS8 (ribosomal protein S8): modulator; ChEMBL
- RPS9 (ribosomal protein S9): modulator; ChEMBL
- RPSA (ribosomal protein SA): modulator; ChEMBL

Compound: EXALUREN
